Penile hypospadias
Homo sapiens, DisGeNET, all sources

UMLS: C1691215
Class: Congenital Abnormality

Score 0.1 to 0.3 (20):
MAMLD1, HOXD13, AR, MYRF, TMEM258, DYRK1A, NR5A1, MTM1, SRD5A2, TFAP2A, HUWE1, SRCAP, PUF60, EXOC6B, NIPBL, SETBP1, RLIM, EPG5, PALB2, PHF6

Score below 0.1, mostly text-mined (107):
- ATF3 (activating transcription factor 3)
- ESR1 (estrogen receptor 1)
- DGKK (diacylglycerol kinase kappa)
- ESR2 (estrogen receptor 2)
- SRY (sex determining region Y)
- CYP17A1 (cytochrome P450 family 17 subfamily A member 1)
- CYP19A1 (cytochrome P450 family 19 subfamily A member 1)
- MID1 (midline 1)
- WT1 (WT1 transcription factor)
- CYP1A1 (cytochrome P450 family 1 subfamily A member 1)
- FGF10 (fibroblast growth factor 10)
- HSD17B3 (hydroxysteroid 17-beta dehydrogenase 3)
- BMP7 (bone morphogenetic protein 7)
- FGF8 (fibroblast growth factor 8)
- FGFR2 (fibroblast growth factor receptor 2)
- FKBP4 (FKBP prolyl isomerase 4)
- GSTM1 (glutathione S-transferase mu 1)
- GSTT1 (glutathione S-transferase theta 1)
- HOXA13 (homeobox A13)
- INSL3 (insulin like 3)
- MMP11 (matrix metallopeptidase 11)
- SOX9 (SRY-box transcription factor 9)
- SRD5A1 (steroid 5 alpha-reductase 1)
- TGFB1 (transforming growth factor beta 1)
- ZEB2 (zinc finger E-box binding homeobox 2)
- ARNT2 (aryl hydrocarbon receptor nuclear translocator 2)
- WTIP (WT1 interacting protein)
- AFP (alpha fetoprotein)
- AGRP (agouti related neuropeptide)
- AHR (aryl hydrocarbon receptor)
- AKT1 (AKT serine/threonine kinase 1)
- AMH (anti-Mullerian hormone)
- STS (steroid sulfatase)
- ARSD (arylsulfatase D)
- SCARB1 (scavenger receptor class B member 1)
- CD44 (CD44 molecule (IN blood group))
- KLF6 (KLF transcription factor 6)
- CYP1B1 (cytochrome P450 family 1 subfamily B member 1)
- CYP2B6 (cytochrome P450 family 2 subfamily B member 6)
- CYP11A1 (cytochrome P450 family 11 subfamily A member 1)
- CYP27B1 (cytochrome P450 family 27 subfamily B member 1)
- ELN (elastin)
- EMX2 (empty spiracles homeobox 2)
- EYA1 (EYA transcriptional coactivator and phosphatase 1)
- PTK2B (protein tyrosine kinase 2 beta)
- FOS (Fos proto-oncogene, AP-1 transcription factor subunit)
- FOSB (FosB proto-oncogene, AP-1 transcription factor subunit)
- GABPA (GA binding protein transcription factor subunit alpha)
- HOXB6 (homeobox B6)
- HSD3B2 (hydroxy-delta-5-steroid dehydrogenase, 3 beta- and steroid delta-isomerase 2)
- IRF6 (interferon regulatory factor 6)
- JUN (Jun proto-oncogene, AP-1 transcription factor subunit)
- JUNB (JunB proto-oncogene, AP-1 transcription factor subunit)
- JUND (JunD proto-oncogene, AP-1 transcription factor subunit)
- LAMA5 (laminin subunit alpha 5)
- LHCGR (luteinizing hormone/choriogonadotropin receptor)
- MAP3K1 (mitogen-activated protein kinase kinase kinase 1)
- MSD (microcephaly with spastic diplegia (Paine syndrome))
- MTHFR (methylenetetrahydrofolate reductase)
- MYBPH (myosin binding protein H)
- MYH11 (myosin heavy chain 11)
- NFE2L2 (NFE2 like bZIP transcription factor 2)
- NHS (NHS actin remodeling regulator)
- PDGFRA (platelet derived growth factor receptor alpha)
- PIK3CA (phosphatidylinositol-4,5-bisphosphate 3-kinase catalytic subunit alpha)
- PIK3CB (phosphatidylinositol-4,5-bisphosphate 3-kinase catalytic subunit beta)
- PIK3CD (phosphatidylinositol-4,5-bisphosphate 3-kinase catalytic subunit delta)
- PIK3CG (phosphatidylinositol-4,5-bisphosphate 3-kinase catalytic subunit gamma)
- PIP (prolactin induced protein)
- MAPK8 (mitogen-activated protein kinase 8)
- MAPK9 (mitogen-activated protein kinase 9)
- RMRP (RNA component of mitochondrial RNA processing endoribonuclease)
- SHH (sonic hedgehog signaling molecule)
- SOD1 (superoxide dismutase 1)
- STAT3 (signal transducer and activator of transcription 3)
- TGFBR1 (transforming growth factor beta receptor 1)
- TGFBR2 (transforming growth factor beta receptor 2)
- UROD (uroporphyrinogen decarboxylase)
- SF1 (splicing factor 1)
- ZFY (zinc finger protein Y-linked)
- AKR1C3 (aldo-keto reductase family 1 member C3)
- ARTN (artemin)
- EIF2AK3 (eukaryotic translation initiation factor 2 alpha kinase 3)
- MAFB (MAF bZIP transcription factor B)
- EDIL3 (EGF like and discoidin domains 3)
- STARD3 (StAR related lipid transfer domain containing 3)
- TPPP (tubulin polymerization promoting protein)
- DKK1 (dickkopf Wnt signaling pathway inhibitor 1)
- HAAO (3-hydroxyanthranilate 3,4-dioxygenase)
- PLA2G15 (phospholipase A2 group XV)
- CD207 (CD207 molecule)
- WT1-AS (WT1 antisense RNA)
- HSD17B7 (hydroxysteroid 17-beta dehydrogenase 7)
- BNC2 (basonuclin zinc finger protein 2)
- TMEM70 (transmembrane protein 70)
- CHD7 (chromodomain helicase DNA binding protein 7)
- CHPT1 (choline phosphotransferase 1)
- PROK2 (prokineticin 2)
- DHRS11 (dehydrogenase/reductase 11)
- IRX6 (iroquois homeobox 6)
- RNF128 (ring finger protein 128)
- DHDDS (dehydrodolichyl diphosphate synthase subunit)
- FLAD1 (flavin adenine dinucleotide synthetase 1)
- DOCK11 (dedicator of cytokinesis 11)
- PRSS3P2 (PRSS3 pseudogene 2)
- HSD17B13 (hydroxysteroid 17-beta dehydrogenase 13)
- MIR145 (microRNA 145)
